Organism: Mus musculus
Source: CellMarker 2.0
Tissue: Cerebrospinal fluid
Condition: LeptoM cancer

Marker genes (1):
- Lcn2 (lipocalin 2): experiment (PMID 32675368)

Cell type: Cancer cell, Cerebrospinal fluid, LeptoM cancer
Cell Ontology: CL:0001064
Papers: Cancer cells deploy lipocalin-2 to collect limiting iron in leptomeningeal metastasis. Science (New York, N.Y.) 2020 (PMID 32675368)
